# Pseudopelade

Organism: Homo sapiens
Source: DisGeNET, all sources
Class: Disease or Syndrome

Score 0.3 or more (19):
MBTPS2 PPARG PARP1 AR RHOA ABCC2 CRH GJB2 MTHFR PRKAR1A SRD5A2 SUPV3L1 VDR ZFP36 TNFRSF10A CLDN1 BRD4 ZDHHC13 HR

Score below 0.1, mostly text-mined (4):
- IL17A (interleukin 17A)
- KRT15 (keratin 15)
- PPARA (peroxisome proliferator activated receptor alpha)
- FAR2 (fatty acyl-CoA reductase 2)

UMLS: C0086873
